Gene list: Acquired absence of breast
Species: Homo sapiens
Database: Enrichr library PheWeb 2019
Set type: genes mapped to variants associated with a trait
Resource: http://pheweb.sph.umich.edu/

Genes (21):
- CCND1 (cyclin D1)
- BBX (BBX high mobility group box domain containing)
- NBAS (NBAS subunit of NRZ tethering complex)
- AKAIN1 (A-kinase anchor inhibitor 1)
- CHL1 (cell adhesion molecule L1 like)
- CD1D (CD1d molecule)
- FANCF (FA complementation group F)
- PLAAT1 (phospholipase A and acyltransferase 1)
- NRP1 (neuropilin 1)
- TRPC7 (transient receptor potential cation channel subfamily C member 7)
- RBFOX1 (RNA binding fox-1 homolog 1)
- WWOX (WW domain containing oxidoreductase)
- FLJ00325
- FDFT1 (farnesyl-diphosphate farnesyltransferase 1)
- LINC02871 (long independently transcribed non-coding RNA 2871)
- EGLN3 (egl-9 family hypoxia inducible factor 3)
- POMT2 (protein O-mannosyltransferase 2)
- GALNT17 (polypeptide N-acetylgalactosaminyltransferase 17)
- DYNLRB2 (dynein light chain roadblock-type 2)
- RP11-723G8.2
- FAM241B (family with sequence similarity 241 member B)
